RILP (Homo sapiens): relations recorded in MSigDB transcription factor motif sets

RILP has its expression controlled by ESRRA; ETS2; FOXO4; POU6F1; SF1; SP1; TBP.